GO term: collagen fibril organization
Species: Caenorhabditis elegans
Database: Gene Ontology annotations
Description: Any process that determines the size and arrangement of collagen fibrils within an extracellular matrix.
Identifier: GO:0030199
Synonyms: collagen fibril organisation; fibrillar collagen organization
Parent terms: is a extracellular matrix organization
Aspect: biological process
Evidence codes: IBA biological aspect of ancestor; IMP mutant phenotype

Genes annotated directly (3):
- adt-2 (A disintegrin and metalloproteinase with thrombospondin motifs adt-2;Peptidase M12B domain-containing protein): involved in, IMP PMID:21256840
- let-268 (Procollagen-lysine,2-oxoglutarate 5-dioxygenase): involved in, IBA
- Y73F8A.26 (Leprecan-like alpha-helical domain-containing protein): involved in, IBA
